Organism: Homo sapiens
Source: Harmonizome dataset GeneRIF Biological Term Annotations
Set type: biological term
Association: gene-biological term associations from literature-supported statements describing functions of genes
Measurement: association by literature curation

Genes (39):
- ABCB1 (ATP binding cassette subfamily B member 1)
- ABCC1 (ATP binding cassette subfamily C member 1 (ABCC1 blood group))
- ADCYAP1R1 (ADCYAP receptor type I)
- ALDH1A1 (aldehyde dehydrogenase 1 family member A1)
- ARNT2 (aryl hydrocarbon receptor nuclear translocator 2)
- CDX2 (caudal type homeobox 2)
- CLDN1 (claudin 1)
- EPHX1 (epoxide hydrolase 1)
- GDAP1 (ganglioside induced differentiation associated protein 1)
- GSTA1 (glutathione S-transferase alpha 1)
- GSTA2 (glutathione S-transferase alpha 2)
- GSTK1 (glutathione S-transferase kappa 1)
- GSTM1 (glutathione S-transferase mu 1)
- GSTM2 (glutathione S-transferase mu 2)
- GSTM3 (glutathione S-transferase mu 3)
- GSTO1 (glutathione S-transferase omega 1)
- GSTP1 (glutathione S-transferase pi 1)
- GSTT1 (glutathione S-transferase theta 1)
- IGF1 (insulin like growth factor 1)
- KEAP1 (kelch like ECH associated protein 1)
- MAGI1 (membrane associated guanylate kinase, WW and PDZ domain containing 1)
- MAPK14 (mitogen-activated protein kinase 14)
- MMP9 (matrix metallopeptidase 9)
- MPL (MPL proto-oncogene, thrombopoietin receptor)
- NEWENTRY
- NFE2L2 (NFE2 like bZIP transcription factor 2)
- NUDC (nuclear distribution C, dynein complex regulator)
- PON1 (paraoxonase 1)
- RAD51 (RAD51 recombinase)
- RCAN3 (regulator of calcineurin 3)
- SEC31A (SEC31 homolog A, COPII component)
- SNCA (synuclein alpha)
- SP1 (Sp1 transcription factor)
- SYT5 (synaptotagmin 5)
- TIMM23 (translocase of inner mitochondrial membrane 23)
- TNF (tumor necrosis factor)
- TNNI3 (troponin I3, cardiac type)
- TP53 (tumor protein p53)
- VEGFA (vascular endothelial growth factor A)

Gene list: gst
